Organism: Homo sapiens
Source: Harmonizome dataset DISEASES Text-mining Gene-Disease Association Evidence Scores
Set type: disease
Association: gene-disease associations from automated text-mining of biomedical literature
Measurement: association by text-mining

Genes (14):
GCNA, ALCAM, CDX2, KRT7, RHCE, KRT20, RHD, SMUG1, MUC2, TIMP2, HIF1A, TIMP1, RET, NRAS

Gene list: appendix adenocarcinoma
An appendix carcinoma that derives_from epithelial cells of glandular origin. (Human Disease Ontology, DOID_3608)
